# PRC1 complex

Organism: Homo sapiens
Source: Harmonizome dataset CM4AI U2OS Cell Map Protein Localization Assemblies
Set type: biological term
Association: protein-biological term associations from integrated AP-MS interactions and IF imaging
Measurement: association by data aggregation

A multiprotein complex that mediates monoubiquitination of lysine residues of histone H2A (lysine-118 in Drosophila or lysine-119 in mammals). The complex is required for stable long-term maintenance of transcriptionally repressed states and is involved in chromatin remodeling. (Gene Ontology, GO_0035102)

Genes (8):
ACBD6 AUTS2 FBRSL1 GPATCH2 GPATCH2L PCGF5 RP9 RPS6KA6
